Organism: Homo sapiens
Source: ChEA3 tissue library, breast
Content: genes co-expressed with the factor in samples of this tissue

Co-expressed genes (300):
CYB5R5, MCF2L2, GALR1, ALG11, TOGARAM2, INO80C, KLRD1, ZNF765, RP11-169L17.3, CCDC30, FAM153B, ZNF674, PPP5D1P, ZNF519, TMEM236, AC008072.1, RP11-111M22.2, CA5A, ZNF445, SCN3B, ZKSCAN3, RP11-74M13.4, MORN3, FGF13, CDH7,
ZNF850, RP11-455G16.1, DPY19L2P2, SLC4A5, TSPAN10, ZSCAN5A, IZUMO1, OLA1P3, CFAP92, KCNV1, ZNF670-ZNF695, SLC14A2, ZNF774, RP11-308D16.2, ANKLE1, KIR3DX1, ZNF780A, AL023806.1, UNC13C, CACNB4, DRAXIN, RILPL2, CHST6, WTIP, CYB5R4,
CFAP221, ZNF611, CTD-2311M21.2, ACOT11, RP11-10O17.1, MTO1, SIGLEC8, ZNF383, NOS1, KCTD19, NPAP1, ZNF554, C2orf81, ERVW-1, CCDC125, ACBD7, LRRC57, HYKK, ABRAXAS1, EYS, ZNF891, MTRFR, SAG, CFAP69, GADL1,
ASPA, CTCFL, C4orf36, AGBL1, SLFN12L, ZNF793, TCAF2, STK33, CRYBB2P1, GSG1, HELB, EPPIN, CYSLTR1, RPS6KA5, ATP6V0A2, PCDHA4, LINC02898, FBXO48, CCDC122, CAPS2, DNAL1, RP11-484L7.2, KIAA2012, AP4S1, NMNAT1,
KSR2, ZNF506, RP5-1000K24.2, TPH2, ZNF471, ATP10B, HTN1, MEIOC, RNF125, ZNF493, RGSL1, SLC7A14, ZNF835, CDH8, OR7D2, UNC80, C4BPB, TPTE2P2, HYAL4, PATE4, GEMIN6, CCDC38, THAP6, AICDA, LCTL,
CYP3A5, GLIPR1L2, IGFL4, MYLK3, ZNF556, DNAI4, RP11-231P20.2, SLC6A20, LRRC2, TTC34, SEC14L6, EFCAB12, SMIM31, ASB3, HINFP, DCDC1, PNLIPRP1, NPHP1, RP11-722G7.1, WDPCP, C12orf60, TMC2, AC109486.1, EPS15P1, IDO2,
PARP15, TMEM212, TEX35, BCO2, TMEM192, DNAH9, GVQW1, C8orf34, TCF23, CORIN, ZNF283, RASEF, LRRTM4, ROCK1P1, SLC26A8, CSPG4P12, PSPN, EFCAB11, ONECUT3, GYG2P1, SNX29P2, AC156455.2, L2HGDH, ZNF345, TMEM182,
RP1L1, MED9, ZNF844, FBXL2, GTF2IP7, CLN5, SCAI, ZNF665, CHRNA7, RP11-307A17.2, NLRP12, ATXN3, EFCAB5, ZNF549, XKR9, ORC4, NPFFR1, AGBL4, HERC2P8, ANKRD36BP2, CEACAM22P, ASB18, ZNF430, SULT1C5P, ANKRD44,
FOXL2NB, KLHL33, CABP1, LRP2BP, FGGY, SLC27A5, CLLU1, TRMT9B, PKD1L2, CDKL5, ALG9, CT476828.21, CT476828.5, RP11-153M7.3, MAS1, C5AR2, CTD-3088G3.8, HERC2P5, LRRC74B, CCNB3P1, ZNF568, RP11-749H20.3, TMEM266, LDHAL6CP, ZNF716,
TVP23C, APOL4, DDX25, C2orf92, SLC16A10, ODF2L, CATSPER2, MTCO1P25, TCEANC2, LRIG2, TCTN1, RP11-44F14.1, CCDC127, ZNF154, MPLKIP, DYNAP, KPNA5, PDE12, AC008132.13, FAM106A, UQCRHL, RAD51D, AKR1B15, VENTX, AL590235.1,
RP11-444E17.6, GRAMD4P3, ZNF713, AF111168.1, ARHGAP22, AC017081.1, AC017081.3, CMSS1, POLR1HASP, PIGP, ZNF470, ADCY2, COL28A1, AL023875.1, RP11-2I17.1, KCNE1, MYOM3, RDH16, CASP10, ZNF675, AC073333.1, LYRM7, PDP2, CHST12, HTRA4,
WDR31, CRPPA, ZNF562, FAM169BP, ACSM2A, DELEC1, PMCHL1, PLCXD1, BNIP3P28, KCNA7, PPIP5K2, DNAAF4, CATSPERG, TYW5, CT476828.20, SHISA9, HLA-L, ZNF829, HSD17B2, RP11-586D19.1, ZNF347, SULT1B1, RAD9B, GNRHR2, TPRXL

Transcription factor: ZNF225 (zinc finger protein 225)
